# very-low-density lipoprotein particle binding

Organism: Rattus norvegicus
Source: Gene Ontology annotations
Aspect: molecular function
Evidence codes: IEA electronic annotation; ISO sequence orthology; ISS sequence or structural similarity

Binding to a very-low-density lipoprotein particle, a triglyceride-rich lipoprotein particle that is typically composed of APOB100, APOE and APOCs and has a density of about 1.006 g/ml and a diameter of between 20-80 nm.

Genes annotated directly (5):
- Vldlr (very low density lipoprotein receptor): enables, ISO
- Ihh (Indian hedgehog signaling molecule): enables, ISO
- Trem2 (triggering receptor expressed on myeloid cells 2): enables, IEA; ISO
- Pcsk9 (proprotein convertase subtilisin/kexin type 9): enables, ISS; IEA; ISO
- Pltp (phospholipid transfer protein): enables, IEA; ISO

Identifier: GO:0034189
Synonyms: very-low-density lipoprotein binding; VLDL binding
Parent terms: is a protein binding; is a lipoprotein particle binding
